Organism: Rattus norvegicus
Source: TISSUES (Jensen lab), knowledge channel; confidence from 1 to 5
Aspect: BrendaTissueOBO

Genes annotated directly (1):
- Nos2 (nitric oxide synthase 2): confidence 4, UniProtKB-RC

Term: myocardium
The middle and thickest layer of the heart wall, composed of cardiac muscle.
Identifier: BTO:0000901
Parent terms: is a cardiac muscle
